Organism: Homo sapiens
Source: Enrichr library BioPlex 2017
Set type: proteins that physically interact with the named protein or belong to its complex
Resource: http://bioplex.hms.harvard.edu/

Genes (77):
- AKAP17A (A-kinase anchoring protein 17A)
- DHX40 (DEAH-box helicase 40)
- TAF7 (TATA-box binding protein associated factor 7)
- WDR48 (WD repeat domain 48)
- CPSF6 (cleavage and polyadenylation specific factor 6)
- ZMYM1 (zinc finger MYM-type containing 1)
- RBM27 (RNA binding motif protein 27)
- SCAF4 (SR-related CTD associated factor 4)
- LUC7L2 (LUC7 like 2, pre-mRNA splicing factor)
- U2AF2 (U2 small nuclear RNA auxiliary factor 2)
- SREK1 (splicing regulatory glutamic acid and lysine rich protein 1)
- RPS7 (ribosomal protein S7)
- DIDO1 (death inducer-obliterator 1)
- ZRSR2 (zinc finger CCCH-type, RNA binding motif and serine/arginine rich 2)
- RNF138 (ring finger protein 138)
- TULP3 (TUB like protein 3)
- CCNL1 (cyclin L1)
- PIP4K2A (phosphatidylinositol-5-phosphate 4-kinase type 2 alpha)
- CAAP1 (caspase activity and apoptosis inhibitor 1)
- PHRF1 (PHD and ring finger domains 1)
- RBM25 (RNA binding motif protein 25)
- HBS1L (HBS1 like translational GTPase)
- NKAPD1 (NKAP domain containing 1)
- BRD4 (bromodomain containing 4)
- CDK11B (cyclin dependent kinase 11B)
- ARGLU1 (arginine and glutamate rich 1)
- RSRC2 (arginine and serine rich coiled-coil 2)
- U2AF1 (U2 small nuclear RNA auxiliary factor 1)
- RSRC1 (arginine and serine rich coiled-coil 1)
- USP42 (ubiquitin specific peptidase 42)
- PRPF38A (pre-mRNA processing factor 38A)
- LUC7L3 (LUC7 like 3 pre-mRNA splicing factor)
- RNPC3 (RNA binding region (RNP1, RRM) containing 3)
- DDX46 (DEAD-box helicase 46)
- NSRP1 (nuclear speckle splicing regulatory protein 1)
- PRPF40A (pre-mRNA processing factor 40A)
- NUDT21 (nudix hydrolase 21)
- RBM39 (RNA binding motif protein 39)
- ZNF24 (zinc finger protein 24)
- DKC1 (dyskerin pseudouridine synthase 1)
- NFKBIL1 (NFKB inhibitor like 1)
- WDR33 (WD repeat domain 33)
- SCAF1 (SR-related CTD associated factor 1)
- PUF60 (poly(U) binding splicing factor 60)
- RABL6 (RAB, member RAS oncogene family like 6)
- TFIP11 (tuftelin interacting protein 11)
- SCAF11 (SR-related CTD associated factor 11)
- CPSF7 (cleavage and polyadenylation specific factor 7)
- RBMX2 (RNA binding motif protein X-linked 2)
- UAP1 (UDP-N-acetylglucosamine pyrophosphorylase 1)
- ZRSR2P1 (ZRSR2 pseudogene 1)
- PPIL4 (peptidylprolyl isomerase like 4)
- CDCA2 (cell division cycle associated 2)
- LUC7L (LUC7 like)
- CCNL2 (cyclin L2)
- RBM26 (RNA binding motif protein 26)
- DHX38 (DEAH-box helicase 38)
- PAXBP1 (PAX3 and PAX7 binding protein 1)
- GTF2F1 (general transcription factor IIF subunit 1)
- DHX8 (DEAH-box helicase 8)
- PRPF38B (pre-mRNA processing factor 38B)
- ZCCHC17 (zinc finger CCHC-type containing 17)
- SRSF11 (serine and arginine rich splicing factor 11)
- CLK4 (CDC like kinase 4)
- SCAF8 (SR-related CTD associated factor 8)
- SETD2 (SET domain containing 2, histone lysine methyltransferase)
- U2SURP (U2 snRNP associated SURP domain containing)
- CPSF4 (cleavage and polyadenylation specific factor 4)
- CLK3 (CDC like kinase 3)
- RBM23 (RNA binding motif protein 23)
- SFSWAP (splicing factor SWAP)
- CACTIN (cactin, spliceosome C complex subunit)
- NKAP (NFKB activating protein)
- ARL6IP4 (ARF like GTPase 6 interacting protein 4)
- ZC3H4 (zinc finger CCCH-type containing 4)
- PPIG (peptidylprolyl isomerase G)
- CHERP (calcium homeostasis endoplasmic reticulum protein)

Set: JMJD6
